GO term: negative regulation of catecholamine secretion
Species: Homo sapiens
Database: Gene Ontology annotations
Description: Any process that stops, prevents, or reduces the frequency, rate or extent of the regulated release of a catecholamine.
Identifier: GO:0033604
Synonyms: down regulation of catecholamine secretion; down-regulation of catecholamine secretion; downregulation of catecholamine secretion
Parent terms: is a regulation of catecholamine secretion; is a negative regulation of amine transport; is a negative regulation of secretion by cell
Regulates: negatively regulates catecholamine secretion
Child terms with annotated genes: negative regulation of norepinephrine secretion (5); negative regulation of epinephrine secretion (4); negative regulation of dopamine secretion (4)
Aspect: biological process
Evidence codes: IBA biological aspect of ancestor; IDA direct assay; IGI genetic interaction

Genes annotated directly (2):
- CHGA (chromogranin A): involved in, IDA PMID:15326220; IBA
- SYT4 (synaptotagmin 4): involved in, IGI with UniProtKB:P21707 PMID:20735850

Further genes annotated to more specific terms (9):
- SYT11 (synaptotagmin 11)
- ADRA2C (adrenoceptor alpha 2C)
- DRD2 (dopamine receptor D2)
- ABAT (4-aminobutyrate aminotransferase)
- P2RY1 (purinergic receptor P2Y1)
- GABBR1 (gamma-aminobutyric acid type B receptor subunit 1)
- ADRA2B (adrenoceptor alpha 2B)
- ADRA2A (adrenoceptor alpha 2A)
- GHSR (growth hormone secretagogue receptor)
